# embryonic labial segment

Organism: Drosophila melanogaster
Source: Alliance of Genome Resources curated wild-type expression

Any labial segment of the embryo.

Genes expressed here (23):
- ss (spineless): (embryonic stage 11, RNA in situ) PMID:9573046; (embryonic stage 13, RNA in situ) PMID:9573046; 9 more
- bab1 (bric a brac 1): (embryonic stage 12, in situ reporter) PMID:2827169; (embryonic stage 13, in situ reporter) PMID:2827169; 6 more
- pros (prospero): (embryonic stage 13, immunohistochemistry) PMID:26472170
- aop (anterior open): (embryonic stage 13, immunohistochemistry) PMID:10079364; (embryonic stage 11, immunohistochemistry) PMID:10079364; 1 more
- tld (tolloid): (embryonic stage 9, RNA in situ) PMID:1840509; (embryonic stage 8, RNA in situ) PMID:1840509
- Dfd (Deformed): (embryonic stage 12, in situ reporter) PMID:7910795; (embryonic stage 12, in situ reporter) PMID:7567459; 2 more
- ato (atonal): (embryonic stage 11, immunohistochemistry) PMID:22307614
- en (engrailed): (embryonic stage 7, immunohistochemistry) PMID:3935318
- Mip (Myoinhibiting peptide precursor): (embryonic stage 17, RNA in situ) PMID:23010511; (embryonic stage 16, RNA in situ) PMID:23010511
- pb (proboscipedia): (embryonic stage 14, in situ reporter) PMID:7635058; (embryonic stage, immunohistochemistry) PMID:2850265; 2 more
- ovo (ovo): (embryonic stage 10, RNA in situ) PMID:7935398; (embryonic stage 11, RNA in situ) PMID:7935398
- prd (paired): (embryonic stage 11, immunohistochemistry) PMID:7873402
- trh (trachealess): (embryonic stage 11, RNA in situ) PMID:11696329
- sens (senseless): (embryonic stage 13, immunohistochemistry) PMID:26472170; (embryonic stage 11, immunohistochemistry) PMID:22307614
- amos (absent MD neurons and olfactory sensilla): (embryonic stage, RNA in situ) PMID:10707973; (embryonic stage, RNA in situ) PMID:10707972
- Scr (Sex combs reduced): (embryonic stage, in situ reporter); (embryonic stage 17, RNA in situ) PMID:2450726; 10 more
- al (aristaless): (late extended germ band stage, RNA in situ) PMID:8098308; (embryonic stage 11, RNA in situ) PMID:8098308; 8 more
- Dll (Distal-less): (embryonic stage 14, in situ reporter) PMID:26472170; (embryonic stage 17, in situ reporter) PMID:26472170; 8 more
- Lk (Leucokinin): (embryonic stage 17, RNA in situ) PMID:23010511; (embryonic stage 16, RNA in situ) PMID:23010511
- disco (disconnected): (embryonic stage 11, RNA in situ) PMID:12324960
- tgo (tango): (embryonic stage 14, immunohistochemistry) PMID:10433921; (embryonic stage 14, RNA in situ) PMID:10433921
- Optix (optix): (embryonic stage, RNA in situ) PMID:10381573
- rst (roughest): (embryonic stage 11, RNA in situ) PMID:7503814

Further genes annotated to more specific terms (1):
NetB

Identifier: FBbt:00000165
Synonyms: labial lobe
Parent terms: is a labial segment; is a embryonic gnathal segment
Child terms with annotated genes: labial disc primordium (2)
